Organism: Mus musculus
Source: Alliance of Genome Resources disease annotations
Evidence codes: IEA electronic annotation

Associated genes (3):
- Pax6 (paired box 6): implicated via orthology, IEA based on PAX6 (Hsa)
- Trim44 (tripartite motif-containing 44): implicated via orthology, IEA based on TRIM44 (Hsa)
- Elp4 (elongator acetyltransferase complex subunit 4): implicated via orthology, IEA based on ELP4 (Hsa)

Further genes annotated to more specific terms (1):
Itpr1

Disease: aniridia
An iris disease that is characterized by a complete or partial absence of the colored part of the eye.
Identifier: DOID:12271
Synonyms: absent iris; AN; aplasia of iris; congenital aniridia; irideremia; isolated aniridia
Parent terms: is a iris disease; is a Hereditary Eye Diseases; is a Eye Abnormalities
Child terms with annotated genes: aniridia 1 (1); Gillespie syndrome (1)
